# mmu-miR-7088-5p

Organism: Mus musculus
Source: DIANA-TarBase v9

Targets supported by HITS-CLIP (10):
1700066M21Rik, Cmas, Emc8, H2ac4, Hip1, Lfng, Plau, Rab33b, Smarca5, Yeats4
